GO term: toll-like receptor signaling pathway
Species: Rattus norvegicus
Database: Gene Ontology annotations
Description: The series of molecular signals initiated by a ligand binding to a toll-like receptor of a target cell. Toll-like receptors directly bind pattern motifs from a variety of microbial sources to initiate an innate immune response.
Identifier: GO:0002224
Synonyms: TLR signaling pathway; toll-like receptor signalling pathway
Parent terms: is a pattern recognition receptor signaling pathway
Child terms with annotated genes: MyD88-dependent toll-like receptor signaling pathway (10); MyD88-independent toll-like receptor signaling pathway (11); TIRAP-dependent toll-like receptor signaling pathway (1); toll-like receptor TLR1:TLR2 signaling pathway (4); toll-like receptor TLR6:TLR2 signaling pathway (4)
Aspect: biological process
Evidence codes: IBA biological aspect of ancestor; IDA direct assay; IEA electronic annotation; IMP mutant phenotype; ISO sequence orthology; ISS sequence or structural similarity

Genes annotated directly (18):
- Ap3b1 (adaptor related protein complex 3 subunit beta 1): acts upstream of or within, ISO | involved in, ISO
- Bcl10 (BCL10, immune signaling adaptor): involved in, IEA; ISO
- Lrrc19 (leucine rich repeat containing 19): acts upstream of or within, ISO | involved in, IBA
- Mapkapk2 (MAPK activated protein kinase 2): involved in, IBA; IEA; ISO
- Mapkapk3 (MAPK activated protein kinase 3): involved in, ISS; IBA; IEA; ISO
- Nfkbiz (NFKB inhibitor zeta): involved in, IEA; ISO
- Tifab (TIFA inhibitor): acts upstream of or within, ISO | involved in, IBA
- Tlr1 (toll-like receptor 1): involved in, IDA PMID:16973131; IEA; IBA; ISO
- Tlr10 (toll like receptor 10): involved in, IEA; IBA
- Tlr11 (toll-like receptor 11): involved in, IBA
- Tlr2 (toll-like receptor 2): involved in, IDA PMID:16973131; IMP PMID:18353287; IEA; IBA; 1 more
- Tlr3 (toll-like receptor 3): involved in, IDA PMID:16973131; IBA; ISO
- Tlr4 (toll-like receptor 4): involved in, IDA PMID:16973131; IEA; ISO
- Tlr5 (toll-like receptor 5): involved in, IEA
- Tlr6 (toll-like receptor 6): involved in, IDA PMID:16973131; IMP PMID:18353287; IEA
- Tlr9 (toll-like receptor 9): involved in, IDA PMID:16973131; IBA; IEA; ISO
- Traf3 (Tnf receptor-associated factor 3): involved in, IEA; ISO
- Unc93b1 (unc-93B1 regulator of TLR signaling): acts upstream of or within, ISO | involved in, IEA

Genes annotated directly: involved in, ISO (4):
- Ly96 (lymphocyte antigen 96)
- Plcg2 (phospholipase C, gamma 2)
- Rps6ka3 (ribosomal protein S6 kinase A3)
- Ticam1 (TIR domain containing adaptor molecule 1)

Genes annotated directly: acts upstream of or within, ISO (4):
- Fosl1 (FOS like 1, AP-1 transcription factor subunit)
- Cmtm7 (CKLF-like MARVEL transmembrane domain containing 7)
- Traf2 (Tnf receptor-associated factor 2)
- Cd86 (CD86 molecule)

Further genes annotated to more specific terms (16):
- Cd300lf (Cd300 molecule-like family member F)
- Prkce (protein kinase C, epsilon)
- Cd274 (CD274 molecule)
- Hmgb1 (high mobility group box 1)
- Myd88 (MYD88, innate immune signal transduction adaptor)
- Rab11fip2 (RAB11 family interacting protein 2)
- Lrrfip2 (LRR binding FLII interacting protein 2)
- Reg3g (regenerating family member 3 gamma)
- Scimp (SLP adaptor and CSK interacting membrane protein)
- Ticam2 (TIR domain containing adaptor molecule 2)
- Tirap (TIR domain containing adaptor protein)
- Irf3 (interferon regulatory factor 3)
- Tnip1 (TNFAIP3 interacting protein 1)
- Rela (RELA proto-oncogene, NF-kB subunit)
- Tnip3 (TNFAIP3 interacting protein 3)
- Hspd1 (heat shock protein family D (Hsp60) member 1)
